Organism: Rattus norvegicus
Source: Rat Genome Database disease ontology annotations
Evidence codes: ISO sequence orthology

Genes annotated directly (2):
- Cfap221 (cilia and flagella associated protein 221): ISO from OMIM; ISO from ClinVar PMID:25741868
- Pgk1 (phosphoglycerate kinase 1): ISO from ClinVar

Disease: primary ciliary dyskinesia 55
A primary ciliary dyskinesia characterized by impairment of the function of the motile cilia of the airways, resulting in chronic respiratory tract infections and has material basis in homozygous or compound heterozygous mutation in the CFAP221 gene on chromosome 2q14.
Identifier: DOID:0061226
Synonyms: azoospermia, obstructive, and chronic sinopulmonary infections; Azoospermia sinopulmonary infections; Azoospermia-sinopulmonary infections syndrome; Barry-Perkins-Young syndrome; CILD55; sinusitis-infertility syndrome
Parent terms: is a autosomal recessive disease; is a oligospermia; is a Respiratory Tract Infections; is a primary ciliary dyskinesia
